Organism: Pseudomonas aeruginosa PAO1
Source: Gene Ontology annotations
Aspect: biological process
Evidence codes: IBA biological aspect of ancestor

Genes annotated directly (1):
- PA3539 (hypothetical protein): involved in, IBA

GO term: response to hydroperoxide
Any process that results in a change in state or activity of a cell or an organism (in terms of movement, secretion, enzyme production, gene expression, etc.) as a result of a hydroperoxide stimulus. Hydroperoxides are monosubstitution products of hydrogen peroxide, HOOH.
Identifier: GO:0033194
Parent terms: is a response to oxidative stress; is a response to oxygen-containing compound
